misoriented interphase microtubules
Schizosaccharomyces pombe, PomBase single-locus phenotype annotations

A microtubule organization phenotype observed in the vegetative growth phase of the life cycle in which the orientation of cytoplasmic microtubules within a cell is abnormal during interphase of the mitotic cell cycle. The normal orientation is parallel to the long axis of the cell.

Identifier: FYPO:0003328
Synonyms: misoriented cytoplasmic microtubules during mitotic interphase; misoriented interphase cytoplasmic microtubules; misoriented interphase microtubules during vegetative growth
Parent terms: is a abnormal interphase microtubules

Genes whose perturbation gives this phenotype (6):
- asp1 (inositol hexakisphosphate kinase/inositol pyrophosphate synthase): asp1delta (deletion, microscopy) PMID:25254656; asp1-D333A (amino_acid_mutation, Not assayed or wild type, microscopy) PMID:25254656
- meu17 (glucan-alpha-1,4-glucosidase): meu17+ (wild_type, Overexpression, microscopy) PMID:15797925
- mmd1 (deoxyhypusine hydroxylase): mmd1-1 (amino_acid_mutation, Not assayed or wild type, microscopy) PMID:14767070
- mor2 (morphogenesis protein Mor2): mor2-786 (nucleotide_mutation, Not assayed or wild type, microscopy) PMID:16096637
- nak1 (PAK-like kinase Nak1): nak1-125 (amino_acid_mutation, Not assayed or wild type, microscopy) PMID:16096637
- pmo25 (mo25 family protein Pmo25): pmo25-2 (amino_acid_mutation, Not assayed or wild type, microscopy) PMID:16325501; pmo25-35 (amino_acid_mutation, Not assayed or wild type, microscopy) PMID:16096637
